microRNA set: ventral midline development (GO:0007418)
Species: Homo sapiens
Database: miEAA, GO Annotations indirect mature

microRNAs (52):
hsa-miR-223-5p, hsa-miR-595, hsa-miR-1471, hsa-miR-6812-5p, hsa-miR-450a-2-3p, hsa-miR-1292-3p, hsa-miR-297, hsa-miR-6819-5p, hsa-miR-5572, hsa-miR-4664-5p, hsa-miR-4260, hsa-miR-335-5p, hsa-miR-548t-5p, hsa-miR-6737-5p, hsa-miR-342-5p, hsa-miR-1-3p, hsa-miR-6867-5p, hsa-miR-608, hsa-miR-6740-5p, hsa-miR-147a, hsa-miR-4789-3p, hsa-miR-4748, hsa-miR-654-5p, hsa-miR-95-5p, hsa-miR-6887-3p,
hsa-miR-7108-3p, hsa-miR-6882-3p, hsa-miR-4313, hsa-miR-6769a-5p, hsa-miR-3170, hsa-miR-92a-2-5p, hsa-miR-6818-5p, hsa-miR-541-3p, hsa-miR-3650, hsa-miR-4464, hsa-miR-6793-3p, hsa-miR-548az-5p, hsa-miR-567, hsa-miR-574-5p, hsa-miR-1913, hsa-miR-4781-3p, hsa-miR-26b-5p, hsa-miR-324-3p, hsa-miR-6855-5p, hsa-miR-4643, hsa-miR-4651, hsa-miR-6747-5p, hsa-miR-218-5p, hsa-miR-4455, hsa-miR-466,
hsa-miR-6769b-5p, hsa-miR-31-5p
